Organism: Homo sapiens
Source: ChEA3 tissue library, skin
Content: genes co-expressed with the factor in samples of this tissue

Co-expressed genes (300):
PSPC1P1, RPS20P22, PPP5D1P, AL049794.1, SPIRE2, ADAM3A, SVOP, DDX50P1, RPS6P20, RP11-522B15.1, ANKRD36B, PSPN, RP11-804M7.1, AC093642.5, ZNF667, C6orf163, LINC03042, RP11-339B9.1, MSANTD1, CEACAM22P, AC010886.2, SERPINA10, AC111200.2, WFDC8, SLAMF6,
ASB18, RP11-820K3.3, SULT2A1, XKR5, SPIB, FFAR4, DOCK8-AS1, PCDHGB8P, AC009967.3, RP11-229P13.2, CTB-167G5.6, DAND5, SCIMP, PTCHD1, TTC16, SLC51A, GALR1, RP11-74M13.4, KCNK3, RP11-551L14.4, SIGLEC15, CCDC198, MTND1P36, EFCAB5, AC009500.2,
ZNF674, CCDC32, NLRP12, CATIP, LDHBP1, LILRA2, SLIRP-OT1, TPTE2P2, SEC22B, RP11-64C12.3, YWHAQP5, GUSBP10, AC016712.1, SLC25A16, IL10, DNAJC22, SIGLEC8, SLC36A2, ANXA13, FRRS1L, APOF, ATP1A4, CTC-539A10.7, ZNF528, ZNF382,
STMND1, RPL29P25, ADGRD2, ZNF620, RP11-77H9.1, PDCD6IPP2, HAMP, MRPS17P1, FBXO24, RP11-205M3.1, CABP4, PRR27, CCDC66, RP11-58E21.1, CTD-3057O21.1, MDS2, BNIP3P28, RP11-34P1.1, AGMAT, MEFV, AMD1P4, FCRL2, ZNF154, FAM227A, FAM153CP,
IYD, PINLYP, CYP3A43, ZNF713, RMDN2, ABHD1, CDIN1, ST18, STMP1, WDR97, RP11-566K19.12, ZNF354A, IARS2P1, TMEM130, RHBG, ABCG5, AC110926.4, OTUD6A, SYCP1, PMCHL1, NPFFR1, FCAR, FOXL2NB, IZUMO1, AC105339.1,
RP11-586D19.1, AC092651.1, NRDE2, GFRAL, TVP23C, ZNF790, Z97634.3, PRSS40A, CDH18, PCDHGA8, BBIP1, AP006285.1, AP006285.2, CTD-2521M24.4, NCMAP, MISO1, RP1-102E24.6, NYAP2, RP11-606M12.1, MYT1L, MARCKS, NMUR1, CFAP141, RP11-153I24.5, BEND2,
RP11-365F18.3, CDH17, NAA16, FBXW11P1, RP11-310N16.1, TMEM213, PLEKHD1, ARHGDIG, TOR1AIP2, KLB, RP11-428G5.7, CYP1A2, TCF23, CLNK, TLL2, ZNF843, KRTAP9-6, HCAR1, LRRC37A9P, LY6G5C, CFAP97D1, IZUMO2, AC156455.2, CTC-281F24.3, MINAR2,
FBXW12, MPIG6B, SLC11A1, DYDC1, TAS2R4, TMEM145, F2RL3, NWD1, RP11-177A2.5, CTB-50L17.14, CTCFL, SIGLEC11, SCN3B, MIER1, CFAP74, ZIM3, CTC-543D15.1, CYP20A1, ANKRD62, RP11-333E13.4, C2orf92, NLRP8, UPB1, MOBP, MEIS1,
GOLGA6L22, AC019109.1, KRT18P9, ZNF557, SLC26A8, KCNG4, KRT18P66, COL28A1, C2orf81, PHACTR2, IFT20, AL354828.1, DRICH1, STRN3, FNIP1, RP11-347H15.3, RP11-307A17.2, LAIR1, RP11-624J6.2, ZNF283, RP11-1348G14.1, MTND4P30, TFR2, SPMIP5, KIAA0586,
ABCC13, HMGB1P39, INGX, LRRC37A5P, IRAK1BP1, CATSPERG, KCNJ11, SLA2, ARID4B, TAF1L, ACOXL, ZBTB8B, RP11-44F14.1, SLC19A4P, TLCD5, POLN, NIBAN3, CTRC, OPRM1, PCDH11Y, RP11-346I3.2, C5AR2, RP11-208P4.1, RP11-270M14.1, EIF4EP2,
PDE4C, ZNF556, LA16C-431H6.6, PRXL2C, DRC8, RHEX, BTNL9, RP11-124D2.7, ACSM2B, CAPZA1, EPHX4, ACBD7, ZNF835, PLA2G2C, RP13-483F6.2, NR1I3, KCTD19, ZNF700, FBXW10, RP11-46I8.1, UBE2V1P8, AC012454.4, AC009961.2, BCL2L15, PDZD7,
SEPTIN14, FRMPD3, CYP17A1, RUFY2, PDE6A, HSD17B13, SPMIP11, ST13P4, EXD1, SLC13A5, DTWD1, TRPM6, RP11-209M4.1, RP11-182J1.11, RP1-121G13.3, VSIG1, ANO7, MTCYBP2, DNAJC5B, ONECUT3, RAD9B, SLC60A1, AC074019.2, ASCC1, ABCC6

Transcription factor: ZNF136 (zinc finger protein 136)
